increased septum thickness
Schizosaccharomyces pombe, PomBase single-locus phenotype annotations

A septation phenotype observed in the vegetative growth phase of the life cycle in which a cell forms a septum that is thicker than normal.

Identifier: FYPO:0001406
Synonyms: increased septum thickness during vegetative growth; thick septum
Parent terms: is a abnormal septum morphology during vegetative growth
Child terms with annotated genes: inviable elongated cell with fragmented nucleus and increased septum thickness (1); inviable after spore germination, multiple cell divisions, with abnormal cytokinetic cell separation and increased septum thickness (1)

Genes whose perturbation gives this phenotype (40):
- arc1 (ARP2/3 actin-organizing complex WD repeat subunit Sop2): sop2-1 (amino_acid_mutation, Not assayed or wild type, cell growth assay) PMID:8978670; arc1delta (deletion, cell growth assay) PMID:8978670
- arp2 (ARP2/3 actin-organizing complex actin-related protein subunit Arp2): arp2-E316K (amino_acid_mutation, Knockdown, cell growth assay) PMID:10588653
- asp1 (inositol hexakisphosphate kinase/inositol pyrophosphate synthase): asp1-delta1 (partial_amino_acid_deletion, Knockdown, microscopy) PMID:10388810
- bgs3 (cell wall 1,3-beta-glucan synthase catalytic subunit Bgs3): bgs3-1 (amino_acid_mutation, Not assayed or wild type, microscopy) PMID:42786154
- bgs4 (cell wall and secondary septum 1,6 branched 1,3-beta-glucan synthase catalytic subunit Bgs4): pbr1-6 (amino_acid_mutation, Not assayed or wild type, microscopy) PMID:21115488; pbr1-8 (amino_acid_mutation, Not assayed or wild type, microscopy) PMID:21115488
- cbf11 (DNA-binding transcription factor, CBF1/Su(H)/LAG-1 family Cbf11): cbf11delta (deletion, microscopy) PMID:19101542
- cdc4 (myosin II light chain cdc4): cdc4-8 (amino_acid_mutation, Not assayed or wild type, microscopy) PMID:19279143
- cut6 (acetyl-CoA/biotin carboxylase): cut6-621 (unknown, Not assayed or wild type, microscopy) PMID:8769419
- efm2 (methyltransferase Rrg1): efm2+ (wild_type, Overexpression, cell growth assay) PMID:12442907
- exg2 (glucan glucosidase exg2): exg2+ (wild_type, Overexpression, microscopy) PMID:20852022
- fas2 (fatty acid synthase alpha subunit Fas2): fas2-H518 (amino_acid_mutation, Not assayed or wild type, microscopy) PMID:8769419
- gef1 (RhoGEF for Cdc42 (Gef1)): gef1delta (deletion, microscopy) PMID:26941334
- ghs2 (glucosidase): ghs2-2 (amino_acid_mutation, Not assayed or wild type, microscopy) PMID:42786154
- grn1 (GTPase Grn1): grn1delta (deletion, cell growth assay) PMID:16251348
- imp2 (F-BAR domain protein Imp2): imp2+ (wild_type, Overexpression, microscopy) PMID:9786952
- its3 (1-phosphatidylinositol-4-phosphate 5-kinase): its3-1 (amino_acid_mutation, Not assayed or wild type, microscopy) PMID:10950958
- lkh1 (dual-specificity): lkh1+ (wild_type, Overexpression, microscopy) PMID:12565823
- meu29 (protein meu29): meu29delta (deletion, microscopy) PMID:23173672
- mpg1 (mannose-1-phosphate guanyltransferase Mpg1): mpg1+ (wild_type, Knockdown, microscopy) PMID:16049679
- mrp1 (ncRNA): mrp1-RR90 (partial_nucleotide_deletion, Not assayed or wild type, microscopy) PMID:8887563
- myo1 (myosin I myo1): myo1::his3+ (disruption, Not assayed or wild type, microscopy) PMID:11076964
- myo2 (myosin II heavy chain myo2): myo2delta (deletion, microscopy) PMID:9182664
- myp2 (Myo3-like myosin II heavy chain myp2): myp2delta (deletion, microscopy) PMID:16772338; myo3::ura4+ (disruption, Not assayed or wild type, cell growth assay) PMID:9459302
- noc3 (Noc2p-Noc3p complex subunit Noc3): noc3-IIPGY-271-AAAAA (amino_acid_mutation, Not assayed or wild type, microscopy) PMID:18606828
- nup211 (nucleoporin nup211): nup211+ (wild_type, Knockdown, microscopy) PMID:39666777
- par1 (serine/threonine protein phosphatase PP2A regulatory subunit B-56 Par1): par1+ (wild_type, Overexpression, microscopy) PMID:11380623
- pch1 (P-TEFB-associated cyclin T Pch1): pch1delta (deletion, microscopy) PMID:9115279
- pkd2 (plasma membrane TRP-like calcium ion channel Pkd2): pkd2+ (wild_type, Knockdown, microscopy) PMID:31116668
- pmk1 (MAP kinase Pmk1): pmk1delta (deletion, microscopy) PMID:9135147
- pmr1 (P-type calcium transport ATPase Pmr1): cps5-138 (partial_amino_acid_deletion, Not assayed or wild type, microscopy) PMID:15470240
- pog1 (DNA polymerase): pog1delta (deletion, microscopy) PMID:17868468
- ppb1 (calcium-dependent serine/threonine protein phosphatase calcineurin catalytic subunit Ppb1): ppb1delta (deletion, microscopy) PMID:12354095
- rga2 (putative Rho-type GTPase-activating protein Rga2): rga2+ (wild_type, Overexpression, microscopy) PMID:18793338; rga2delta (deletion, microscopy) PMID:18793338
- rho1 (Rho family GTPase Rho1): rho1+ (wild_type, Overexpression, microscopy) PMID:8887550
- rho2 (Rho family GTPase Rho2): rho2+ (wild_type, Overexpression, microscopy) PMID:9405296
- rlc1 (myosin II regulatory light chain Rlc1): rlc1delta (deletion, microscopy) PMID:11069761; rlc1-981 (unknown, Not assayed or wild type, microscopy) PMID:11069761
- scw1 (RNA-binding protein Scw1): scw1-1 (unknown, Not assayed or wild type, microscopy) PMID:12242222
- sec3 (exocyst complex subunit Sec3): sec3-913 (amino_acid_mutation, Not assayed or wild type, microscopy) PMID:22891673; sec3-916 (amino_acid_mutation, Not assayed or wild type, microscopy) PMID:22891673
- skb15 (p21-activated protein kinase inhibitor Skb15): skb15+ (wild_type, Overexpression, microscopy) PMID:11389855
- SPOM_SPBC3H7.05C (uncharacterized protein): acn1+ (wild_type, Overexpression, microscopy) PMID:23695302

Further genes annotated to more specific terms (2):
- crm1 (karyopherin/importin beta family nuclear export signal receptor Crm1)
- gpi1 (phosphatidylinositol N-acetylglucosaminyltransferase)
